Relations of Homo sapiens CORO2B in curated interaction databases, through Pathway Commons

CORO2B interacts with ACTA1 (HPRD) [PMID 10224093]; APPBP2 (IntAct/BioGRID) [PMID 25416956, 32296183]; ARHGEF25 (IntAct/BioGRID) [PMID 28514442, 33961781]; ARPC1B (BioGRID) [PMID 36380368]; AURKA (HPRD) [PMID 11903063, 14603251]; AURKB (HPRD) [PMID 15064709, 19176389]; BARD1 (HPRD) [PMID 19176389]; BHLHE40 (BioGRID) [PMID 35659652]; BRCA1 (HPRD) [PMID 19176389]; BRCA2 (HPRD) [PMID 19176389]; CEP63 (IntAct) [PMID 35709258]; CKAP5 (HPRD) [PMID 11903063]; CORO2A (IntAct/BioGRID) [PMID 28514442, 33961781]; CTBP1 (IntAct) [PMID 31041561]; DAPK1 (IntAct/BioGRID) [PMID 32707033]; GATA4 (BioGRID) [PMID 35659652]; HSPA5 (BioGRID) [PMID 36042349]; KAT2A (HPRD) [PMID 14767476]; KLHL20 (BioGRID) [PMID 33961781]; LSM7 (HPRD) [PMID 12165861]; MAPT (IntAct) [PMID 35063084]; MYC (BioGRID) [PMID 35013218]; NUDC (IntAct) [PMID 25036637]; OBI1 (BioGRID) [PMID 33961781]; PRKG1 (IntAct/BioGRID) [PMID 28514442, 33961781].
CORO2B interacts with RBM39 (BioGRID) [PMID 28302793]; RSPH1 (IntAct) [PMID 35914814]; SHC1 (IntAct/BioGRID) [PMID 28514442, 33961781]; SNRPG (HPRD) [PMID 12165861]; SUGT1 (IntAct) [PMID 25036637]; TDRD7 (HPRD) [PMID 11903063, 14603251]; TRIM67 (BioGRID) [PMID 36215168]; TSC22D1 (IntAct/BioGRID/HPRD) [PMID 16169070]; VCL (BioGRID/HPRD) [PMID 10224093]; YEATS4 (HPRD) [PMID 11903063].